Organism: Canis lupus familiaris
Source: Gene Ontology annotations
Aspect: biological process
Evidence codes: IBA biological aspect of ancestor; IEA electronic annotation

Genes annotated directly (1):
- LIG1 (DNA ligase 1): involved in, IBA; IEA

GO term: Okazaki fragment processing involved in mitotic DNA replication
Any DNA replication, Okazaki fragment processing that is involved in mitotic cell cycle DNA replication.
Identifier: GO:1903461
Synonyms: DNA replication, Okazaki fragment processing involved in DNA replication involved in S phase involved in mitotic cell cycle; DNA replication, Okazaki fragment processing involved in DNA replication involved in S-phase involved in mitotic cell cycle; DNA replication, Okazaki fragment processing involved in mitotic nuclear cell cycle DNA replication
Parent terms: is a DNA replication, Okazaki fragment processing; is a mitotic cell cycle process; part of mitotic DNA replication
